Gene list: Cardiovascular Physiological Phenomena
Species: Homo sapiens
Database: Enrichr library PhenGenI Association 2021
Set type: genes mapped to variants associated with a trait
Resource: https://www.ncbi.nlm.nih.gov/gap/phegeni

Genes (242):
MIR1275, VPREB1, TRIM67, LINC00560, SUCNR1, OPCML, SLC4A1APP2, LINC01494, PRKD1, TMEM87B, RPS8P3, PARP12, NPAS2, SMAD3, PYDC2, ZFPM2, RAMP3, RPL5P21, GABRR1, NCOA1, TRPM5, NPNT, HMGN2P8, RALYL, PADI3,
NGDN, HSPE1P16, CTNNA2, TMEM248P1, SSH1, LINC00596, MIR548AG2, LAMB1, GALNT17, CACNB2, PTPRU, FHIT, RWDD4, LINC00861, MIR4431, IGFBP7-AS1, RNA5SP156, ARRB1, ALK, HRH2, PSMA2P1, MATN1, MAP2, TBCK, LINGO2,
MIR4643, TGFB2, AGAP1, NXT1, WDR86, MIR3201, RNA5SP299, GALNTL5, CLMN, KLHL1, MIR6078, RPS3AP9, BRMS1L, SLC35F1, LINC00618, LGALS4, LINC00433, SRGAP2, ARHGEF3, RPUSD4, RNA5SP173, LINC01933, MIR3975, SNRPEP3, TP73,
RNA5SP478, PPP2R2B, CMTM8, PIGQ, LOC101928461, PTPRS, PA2G4P3, DPP6, DCC, TMEM268, TEX47, EFNA5, GP2, DPH5, LOC101929280, OSBP2, ITPR2, GC, GALC, CYCSP17, PTGER3, RNLS, TPMTP1, LRRC32, RPL36AP10,
LMX1A, LDHAL6EP, STEAP2-AS1, KCNMA1, FAXC, CDK4P1, LAMA1, RBM48P1, NAP1L1P1, AGPAT5, RPL35AP7, SULT2A1, HMGA1P6, LINC00702, ELK1P1, AUTS2, HSP90AB2P, CASC17, LINC00930, TNFSF15, MIR378C, RNA5SP198, MTPN, C16orf82, CYFIP2,
PIP5K1B, EMSY, THTPA, TNFRSF10D, LINC01550, CDC42P6, ANKRD33B, SMOC2, MARK2P15, S1PR1, PRKAG2-AS1, SH3BP5L, OR10H5, HMGB3P25, UNGP2, DLG2, C10orf55, TMEM232, TRIB1, RPL4P5, CFAP20DC-AS1, TSG1, PPM1H, CMYA5, LOC100129434,
DUSP22, P2RX7, CDH2, SFXN1, TRI-TAT2-1, TCF7L1, PPARGC1A, SH3BP4, CASP3P1, CRAT37, TENM4, RPS27AP4, MAP3K7, NALCN-AS1, LINC01179, RPL36AP13, DPH6-DT, FAM149B1, NANOGNBP1, OLFML2B, EEF1A1P22, RAB40C, SMAD2, DLGAP2, TSHZ1,
RPS26P24, CORO1C, ELAVL2, FGF12, ZFP36L2, RNGTT, LINC01085, MAP2K6, ILF2P2, SGCZ, TMEM244, CDH4, C15orf32, TMEM135, SLC38A8, GLRX3, MTND2P31, FABP7, FNDC9, VWA3B, LUZP6, GRM5, MAP3K5, ING2, ACTBP8,
MIR7159, WDR72, LYPD8, GALNT1, LNPK, MAPK1, THBS2, MAGI1, ZNF385D, ATP5MGP4, CSMD1, STK32A, CICP18, ST8SIA2, RPS27AP1, LINC00290, MIR4659B, OR10H1, LINC01551, MBD5, LINC01028, FTLP17, LINC00898, MYH13, SMIM21,
NRN1, LMO4, DCLK2, HS3ST4, NOS1AP, F13A1, MBNL1, ASB3, RPSAP11, ACTG1P14, LINC00709, EML6, PPP2R2B-IT1, EBF1, KIAA1549L, KDM4B, NUS1P2
